Organism: Rattus norvegicus
Source: Gene Ontology annotations
Aspect: molecular function
Evidence codes: IEA electronic annotation; ISO sequence orthology

Genes annotated directly (7):
- Hsd17b3 (hydroxysteroid (17-beta) dehydrogenase 3): enables, IEA
- Dhrs11 (dehydrogenase/reductase 11): enables, IEA; ISO
- Hsd17b1 (hydroxysteroid (17-beta) dehydrogenase 1): enables, IEA; ISO
- Akr1c3 (aldo-keto reductase family 1, member C3): enables, ISO
- Akr1d1 (aldo-keto reductase family 1, member D1): enables, IEA
- Akr1c1 (aldo-keto reductase family 1, member C1): enables, ISO
- Akr1c2 (aldo-keto reductase family 1, member C2): enables, ISO

Further genes annotated to more specific terms (5):
Akr1b15 Srd5a2 Hsd17b6 Akr1b10 Hsd17b12

GO term: 17-beta-hydroxysteroid dehydrogenase (NADP+) activity
Catalysis of the reaction: a 17-beta-hydroxysteroid + NADP+ = a 17-oxosteroid + NADPH + H+.
Identifier: GO:0072582
Parent terms: is a steroid dehydrogenase activity, acting on the CH-OH group of donors, NAD or NADP as acceptor
Child terms with annotated genes: testosterone dehydrogenase (NADP+) activity (10)
